GO term: negative regulation of mitotic DNA damage checkpoint
Species: Caenorhabditis elegans
Database: Gene Ontology annotations
Description: Any process that stops, prevents or reduces the frequency, rate or extent of mitotic DNA damage checkpoint.
Identifier: GO:1904290
Synonyms: down regulation of mitotic DNA damage checkpoint; down-regulation of mitotic DNA damage checkpoint; downregulation of mitotic DNA damage checkpoint
Parent terms: is a negative regulation of cell cycle process; is a positive regulation of mitotic cell cycle; is a regulation of mitotic DNA damage checkpoint; is a negative regulation of DNA damage checkpoint
Regulates: negatively regulates mitotic DNA damage checkpoint signaling
Aspect: biological process
Evidence codes: IGI genetic interaction; IMP mutant phenotype

Genes annotated directly (3):
- gei-17 (E3 SUMO-protein ligase gei-17): involved in, IGI with chk-1 PMID:16549501; IMP PMID:16549501
- polh-1 (DNA polymerase eta): involved in, IGI with chk-1 PMID:16549501
- smk-1 (Serine/threonine-protein phosphatase 4 regulatory subunit 3-like central domain-containing protein): involved in, IGI with chk-1 PMID:16549501; IMP PMID:16549501
